# Cell Surface Toll-Like Receptor Signaling Pathway (GO:0140895)

Organism: Homo sapiens
Source: Enrichr library GO Biological Process 2026
Set type: genes annotated to a Gene Ontology biological process
Resource: http://www.geneontology.org/

Genes (31):
CD14, CHUK, ECSIT, IRAK1, IRAK2, IRAK4, IRF3, LGALS9, LY96, MAP3K7, MYD88, NFKBIA, NMI, OAS1, PIK3AP1, RELA, RIPK2, S100A14, SCIMP, TBK1, TICAM1, TICAM2, TIRAP, TLR2, TLR4,
TLR5, TNIP2, TNIP3, TRAF3, TRAF6, TRIL
